Organism: Homo sapiens
Source: Harmonizome dataset Pathway Commons Protein-Protein Interactions
Set type: interacting protein
Association: protein-protein associations from low-throughput or high-throughput protein-protein interaction data
Measurement: association by data aggregation

Genes (2):
- PTK2B (protein tyrosine kinase 2 beta)
- CCL18 (C-C motif chemokine ligand 18)

Gene list: PITPNM3
PITPNM family member 3. This gene encodes a member of a family of membrane-associated phosphatidylinositol transfer domain-containing proteins. The calcium-binding protein has phosphatidylinositol (PI) transfer activity and interacts with the protein tyrosine kinase PTK2B (also known as PYK2). The protein is homologous to a Drosophila protein that is implicated in the visual transduction pathway in flies. Mutations in this gene result in autosomal dominant cone dystrophy. Multiple transcript variants encoding different isoforms have been found for this gene.[provided by RefSeq, Sep 2009] (NCBI Entrez Gene Database, 83394)
Link: http://www.ncbi.nlm.nih.gov/gene/83394
